Organism: Xenopus tropicalis
Source: Alliance of Genome Resources disease annotations
Evidence codes: IEA electronic annotation

Associated genes (29):
- cxcl8a.2 (C-X-C motif chemokine ligand 8a gene 2): marker via orthology, IEA based on Cxcl3 (Rno)
- tnfsf11 (TNF superfamily member 11): marker via orthology, IEA based on Tnfsf11 (Rno)
- tnfrsf11b (tumor necrosis factor receptor superfamily member 11b): marker via orthology, IEA based on Tnfrsf11b (Rno)
- ace2 (angiotensin converting enzyme 2): marker via orthology, IEA based on Ace2 (Rno)
- cxcl8b.2 (C-X-C motif chemokine ligand 8b gene 2): marker via orthology, IEA based on Cxcl3 (Rno)
- tnf (tumor necrosis factor): marker via orthology, IEA based on Tnf (Rno)
- LOC101734966 (interferon lambda-3): implicated via orthology, IEA based on IFNL1 (Hsa)
- LOC101734074 (interferon lambda-3): implicated via orthology, IEA based on IFNL1 (Hsa)
- il6 (interleukin 6): marker via orthology, IEA based on Il6 (Rno)
- pparg (peroxisome proliferator activated receptor gamma): marker via orthology, IEA based on Pparg (Rno)
- il1b (interleukin 1 beta): marker via orthology, IEA based on Il1b (Rno)
- mmp9.2 (matrix metallopeptidase 9 gene 2): marker via orthology, IEA based on Mmp9 (Rno)
- vtn (vitronectin): marker via orthology, IEA based on Vtn (Rno)
- mas1 (MAS1 proto-oncogene, G protein-coupled receptor): marker via orthology, IEA based on Mas1 (Rno)
- ifnl3.4 (interferon lambda 3 gene 4): implicated via orthology, IEA based on IFNL1 (Hsa)
- XB986811 (cathepsin K gene 3): marker via orthology, IEA based on Ctsk (Rno)
- tnfrsf11a (tumor necrosis factor receptor superfamily member 11a): marker via orthology, IEA based on Tnfrsf11a (Rno)
- LOC100329164 (interferon lambda3): implicated via orthology, IEA based on IFNL1 (Hsa)
- ifnl3 (interferon lambda 3 gene 1): implicated via orthology, IEA based on IFNL1 (Hsa)
- itgav (integrin subunit alpha V): marker via orthology, IEA based on Itgav (Rno)
- alpl (alkaline phosphatase, liver/bone/kidney): marker via orthology, IEA based on Alpl (Rno)
- agtr2 (angiotensin II receptor type 2): marker via orthology, IEA based on Agtr2 (Rno)
- mmp2 (matrix metallopeptidase 2): marker via orthology, IEA based on Mmp2 (Rno) | implicated via orthology, IEA based on MMP2 (Hsa)
- il10 (interleukin 10): marker via orthology, IEA based on Il10 (Rno)
- acp5 (acid phosphatase 5, tartrate resistant): marker via orthology, IEA based on Acp5 (Rno)
- LOC105946938 (interleukin-1 beta-like): marker via orthology, IEA based on Il1b (Rno)
- mas1l (MAS1 proto-oncogene like, G protein-coupled receptor): marker via orthology, IEA based on Mas1 (Rno)
- ctsk (cathepsin K): marker via orthology, IEA based on Ctsk (Rno)
- agtr1 (angiotensin II receptor type 1): marker via orthology, IEA based on Agtr1a (Rno)

Further genes annotated to more specific terms (77):
bmp2, copb2, slc6a14, ghr, irs2, mhc1-uba16.4, myc, bglap, gh2, igf1r, mmp14, tgfb1, banf1, mhc1-uba13.5, lrp5, gpr50, nherf2, bmp15, id4, pdzk1, col1a1, sirt1, ptk2b, mhc1-uba2, LOC100490385,
LOC101730710, gc, fgf23.2, ly6g6e, lep, igf2, hif1a, atp6v1h, sh3bp2, slc6a14.2, pdlim4, pcna, lepr, nherf4, mafb, LOC116408818, vdr, cxcr4, foxl1, igf1, esr2, nfatc1, ace, calcr, nrip1,
fgf23, LOC101734387, mhc1-uba13.2, runx2, banf2, mhc1-uea, pls3, ar, cyp17a1, gsr, cftr, lmna, col1a2, sod2, golm1, mapk14, irs1, bax, ciita, bcl2, esr1, nherf1, cyp19a1, slc10a7, mhc1-uba14,
notch2, ptger4

Disease: bone resorption disease
A bone remodeling disease that results in an abnormal decrease of bone density or mass.
Identifier: DOID:0080011
Synonyms: Bone Resorption; Bone Resorptions; Osteoclastic Bone Loss; Osteoclastic Bone Losses
Parent terms: is a bone disease; is a bone remodeling disease
Child terms with annotated genes: cherubism (1); osteoporosis (78); Osteolysis (7)
